Organism: Rattus norvegicus
Source: Alliance of Genome Resources disease annotations
Evidence codes: IEA electronic annotation

Associated genes (1):
- Ercc2 (ERCC excision repair 2, TFIIH core complex helicase subunit): implicated via orthology, IEA based on Ercc2 (Mmu), RAD3 (Sce), Xpd (Dme)

Further genes annotated to more specific terms (3):
- LOC120103497 (general transcription factor IIH subunit 5-like)
- Ercc3 (ERCC excision repair 3, TFIIH core complex helicase subunit)
- Gtf2h5 (general transcription factor IIH subunit 5)

Disease: photosensitive trichothiodystrophy
A trichothiodystrophy characterized by skin that is extremely sensitive to ultraviolet (UV) rays from sunlight.
Identifier: DOID:2960
Synonyms: photosensitive trichothiodystrophies; sulfur-deficient brittle hair syndrome; Tay syndrome; trichothiodystrophy with congenital ichthyosis; trichothiodystrophy with sun sensitivity; TTD-P
Parent terms: is a trichothiodystrophy; is a photosensitivity disease
Child terms with annotated genes: photosensitive trichothiodystrophy 2 (1); photosensitive trichothiodystrophy 3 (2); photosensitive trichothiodystrophy 1 (1)
